Organism: Homo sapiens
Source: Harmonizome dataset GO Biological Process Annotations 2025
Set type: biological process
Association: gene-biological process associations from curated gene annotations
Measurement: association by literature curation

Genes (47):
- PIK3R1 (phosphoinositide-3-kinase regulatory subunit 1)
- PIK3R2 (phosphoinositide-3-kinase regulatory subunit 2)
- USP44 (ubiquitin specific peptidase 44)
- RAG1 (recombination activating 1)
- TGFB1 (transforming growth factor beta 1)
- LEP (leptin)
- LMBR1L (limb development membrane protein 1 like)
- ZFP36L2 (ZFP36 like 2 zinc finger CCCH-type)
- FOXP3 (forkhead box P3)
- FADD (Fas associated via death domain)
- PNKD (PNKD metallo-beta-lactamase domain containing)
- JAG2 (jagged canonical Notch ligand 2)
- DLL4 (delta like canonical Notch ligand 4)
- RIPK3 (receptor interacting serine/threonine kinase 3)
- PIK3R3 (phosphoinositide-3-kinase regulatory subunit 3)
- RABL3 (RAB, member of RAS oncogene family like 3)
- PTPN2 (protein tyrosine phosphatase non-receptor type 2)
- GLI3 (GLI family zinc finger 3)
- LCK (LCK proto-oncogene, Src family tyrosine kinase)
- IL2 (interleukin 2)
- CD8A (CD8 subunit alpha)
- PTPRC (protein tyrosine phosphatase receptor type C)
- CD28 (CD28 molecule)
- ANXA1 (annexin A1)
- KIT (KIT proto-oncogene, receptor tyrosine kinase)
- SPI1 (Spi-1 proto-oncogene)
- ADAM17 (ADAM metallopeptidase domain 17)
- NHEJ1 (non-homologous end joining factor 1)
- PTCRA (pre T cell antigen receptor alpha)
- RAG2 (recombination activating 2)
- LEPROT (leptin receptor overlapping transcript)
- PTPN22 (protein tyrosine phosphatase non-receptor type 22)
- RHOH (ras homolog family member H)
- CHD7 (chromodomain helicase DNA binding protein 7)
- LIG4 (DNA ligase 4)
- SOX4 (SRY-box transcription factor 4)
- GPHRA (golgi pH regulator A)
- LFNG (LFNG O-fucosylpeptide 3-beta-N-acetylglucosaminyltransferase)
- CD4 (CD4 molecule)
- SOX13 (SRY-box transcription factor 13)
- CLSTN1 (calsyntenin 1)
- TCF7 (transcription factor 7)
- SHH (sonic hedgehog signaling molecule)
- ZAP70 (zeta chain of T cell receptor associated protein kinase 70)
- FCER1G (Fc epsilon receptor Ig)
- GATA3 (GATA binding protein 3)
- ZFP36L1 (ZFP36 like 1 zinc finger CCCH-type)

Set: T cell differentiation
The process in which a precursor cell type acquires characteristics of a more mature T-cell. A T cell is a type of lymphocyte whose definin characteristic is the expression of a T cell receptor complex. (Gene Ontology, GO_0030217)
Link: http://amigo.geneontology.org/amigo/term/GO:0030217
